Gene list: PMC3407948-emmm0004-0603-SD2.xls-BRG1-signature-DOWN-REGULATED TRANSCRIPTS
Species: Homo sapiens
Database: Enrichr library Rummagene signatures
Study: PMC3407948
Set type: gene sets mined from supplementary tables of open-access papers
Resource: https://rummagene.com/

Labelled down (84):
AAK1, ANP32D, APAF1, ARHGEF25, ARL14, ASCC3, ATXN7, B4GALNT3, BDP1, BRWD1, CDH6, CRYGS, CRYZL1, CXCL11, CYCS, EAF1, EGR1, EGR3, EGR4, F11R, F2RL1, FBXO34, FGF1, FGFR1, FOS,
GDPD1, GOLM1, HES1, IRF2BP2, JAKMIP2, KLF2, LIMD1, LMLN, LYG2, MBTD1, MCM8, MECOM, MET, MEX3D, MITF, MPHOSPH8, MT-CYB, MTHFR, N4BP2, NDUFS4, NKTR, OSMR, PBX2, PCDH11X, PCDH11Y,
PLEKHA2, PPFIBP2, PPP1R12A, PRDM15, PRPF19, PRPS1, RALGAPA1, RNF125, RSU1, SHC4, SLC17A5, SLC23A3, SLC25A37, SMG1, SSR3, STRN, SULT1E1, TAF15, TAF3, TBC1D25, TEAD1, TMED9, TRIM52, TYW1, TYW1B,
UBAP2L, UNC5CL, VEGFD, WNT2B, ZBTB37, ZDHHC17, ZMAT3, ZNF235, ZNF382
